GO term: ketone body catabolic process
Species: Drosophila melanogaster
Database: Gene Ontology annotations
Description: The chemical reactions and pathways resulting in the breakdown of ketone bodies, any one of the three substances: acetoacetate, D-3-hydroxybutyrate (beta-hydroxybutyrate) or acetone. Ketone bodies can be used as an energy source as an alternative to glucose. Utilization of ketone bodies in peripheral tissues involves conversion of acetoacetate to acetoacetyl-CoA, which is then converted to two molecules of acetyl-CoA.
Identifier: GO:0046952
Synonyms: ketolysis; ketone body breakdown; ketone body catabolism; ketone body degradation; utilization of ketone bodies
Parent terms: is a small molecule catabolic process; is a fatty acid derivative catabolic process
Aspect: biological process
Evidence codes: IEA electronic annotation; ISS sequence or structural similarity; NAS non-traceable author statement

Genes annotated directly (4):
- Acat1 (Acetyl-CoA acetyltransferase 1): involved in, ISS
- CG8888 (uncharacterized protein): involved in, ISS
- SCOT (Succinyl-CoA:3-ketoacid CoA transferase): involved in, NAS PMID:39824470; IEA; ISS
- T3dh (Type III alcohol dehydrogenase): involved in, ISS
